GO0043410 positive regulation of mapk cascade
Homo sapiens, miEAA, miRWalk GO mature

microRNAs (97):
hsa-let-7a-5p, hsa-let-7b-5p, hsa-let-7c-5p, hsa-let-7d-5p, hsa-miR-1-3p, hsa-miR-100-5p, hsa-miR-103a-3p, hsa-miR-10a-5p, hsa-miR-10b-5p, hsa-miR-1180-3p, hsa-miR-122-5p, hsa-miR-1226-3p, hsa-miR-124-3p, hsa-miR-125a-5p, hsa-miR-125b-5p, hsa-miR-126-3p, hsa-miR-128-3p, hsa-miR-130b-3p, hsa-miR-132-3p, hsa-miR-133b, hsa-miR-138-5p, hsa-miR-140-5p, hsa-miR-143-3p, hsa-miR-145-5p, hsa-miR-146b-3p,
hsa-miR-146b-5p, hsa-miR-150-5p, hsa-miR-151a-5p, hsa-miR-155-5p, hsa-miR-16-5p, hsa-miR-17-5p, hsa-miR-181a-5p, hsa-miR-181b-5p, hsa-miR-181c-5p, hsa-miR-181d-5p, hsa-miR-183-5p, hsa-miR-185-5p, hsa-mir-186, hsa-miR-186-5p, hsa-miR-192-5p, hsa-miR-194-5p, hsa-miR-199a-5p, hsa-miR-19b-1-5p, hsa-miR-200a-3p, hsa-miR-200b-3p, hsa-miR-200c-3p, hsa-miR-204-5p, hsa-miR-205-5p, hsa-miR-20a-5p, hsa-miR-21-5p,
hsa-miR-211-5p, hsa-miR-214-3p, hsa-miR-215-5p, hsa-miR-221-3p, hsa-miR-222-3p, hsa-miR-223-3p, hsa-miR-23a-3p, hsa-miR-25-3p, hsa-miR-26a-5p, hsa-miR-26b-5p, hsa-miR-27a-3p, hsa-miR-27b-5p, hsa-miR-296-3p, hsa-miR-30a-5p, hsa-miR-31-5p, hsa-miR-330-5p, hsa-miR-331-3p, hsa-miR-335-5p, hsa-miR-342-3p, hsa-miR-346, hsa-miR-34a-5p, hsa-miR-34b-3p, hsa-miR-34c-5p, hsa-miR-365a-3p, hsa-miR-375-3p,
hsa-miR-379-5p, hsa-miR-424-5p, hsa-miR-429, hsa-miR-484, hsa-miR-488-5p, hsa-miR-522-3p, hsa-miR-532-3p, hsa-miR-542-3p, hsa-miR-615-3p, hsa-miR-615-5p, hsa-miR-625-5p, hsa-miR-7-5p, hsa-miR-744-5p, hsa-miR-769-5p, hsa-miR-877-3p, hsa-miR-877-5p, hsa-miR-9-3p, hsa-miR-92a-3p, hsa-miR-93-5p, hsa-miR-96-5p, hsa-miR-98-5p, hsa-miR-99a-5p
